Organism: Schizosaccharomyces pombe
Source: PomBase single-locus phenotype annotations

Genes whose perturbation gives this phenotype (1):
- byr2 (MAP kinase kinase kinase Byr2): byr2-deltaN-terminus (partial_amino_acid_deletion, Ectopic, microscopy) PMID:38913087; byr2+ (wild_type, Ectopic, microscopy) PMID:38913087; byr2-S87A,T94A (amino_acid_mutation, Ectopic, microscopy) PMID:38913087

Phenotype: increased mating efficency during nitrogen stress
A biological process phenotype in which the observed mating efficiency, as determined by counting zygotes, asci, and sometimes spores, is higher than normal when a cell is subject to nitrogen stress.
Identifier: FYPO:0007950
Parent terms: is a increased mating efficiency
